rump (rumpelstiltskin)
Drosophila melanogaster, TransmiR v3, ChIP-seq

Level 1: binding at a predicted promoter (2):
dme-mir-7 dme-mir-10404
